Gene-disease associations from all sources, text mining included, DisGeNET
Organism: Homo sapiens

Malignant neoplasm of stomach stage II: CXCR1, LOX
Malignant neoplasm of stomach stage III: BRCA1, TP53, MSLN, DESI1, SLC35G1
Malignant neoplasm of superior wall of nasopharynx: MUC5B
Malignant neoplasm of thorax: FHIT
Malignant neoplasm of upper third of esophagus: CTNNA1, CXCL1, HMOX1, IL5, MXI1
Malignant neoplasm of ureter: AHR, MSH2, MSH6
Malignant neoplasm of ureteric orifice: DHCR24
Malignant neoplasm progression: COL18A1
Malignant neuroendocrine tumor: KIF5B, SDHB, SST, SGSM3
Malignant odontogenic tumor: CTNNB1, APC
Malignant peripheral nerve sheath tumor with rhabdomyoblastic differentiation: TP53, PAX3, NCOA1
Malignant phyllodes tumor of breast: BRCA1, EGFR, NF1
Malignant pleurisy: CSF2, CXCL8
Malignant syndrome NOS: MET
Malignant tenosynovial giant cell tumor: CDKN2A, CSF1
Malignant teratoma of testis: IGHV1-12
Malignant tumor of anterior wall of nasopharynx: MUC5B
Malignant tumor of greater curve of stomach: ANXA1, IL6ST, TFF1, TXNIP
Malignant tumor of lateral wall of nasopharynx: MUC5B
Malignant tumor of lesser curve of stomach: ANXA1, IL6ST, TFF1, TXNIP
Malignant tumor of mediastinum: JAK3, PTPN1
Malignant tumor of posterior wall of nasopharynx: MUC5B
Malignant tumor of renal pelvis: APC
Malignant tumor, fusiform cell type: BRAF, RAF1, ZHX2, KIAA1549
Malignant tumor, giant cell type: TP53
Malignant tumour of parotid gland: TP53, MKI67, MIB1
Malnutrition related diabetes mellitus: GAD2, SUMO4
Malocclusion, Angle class II: ACTN3, GH1, HMGA2, HDAC4, KAT6B
Malonic aciduria: MLYCD, ACSF3, MUC1
Malouf syndrome: LMNA
Malpuech facial clefting syndrome: COLEC10, MASP1, COLEC11, HTC2
Malrotation of colon: FLNB, TFAP2A, MED12, NIPBL
Mammary Analog Secretory Carcinoma of Salivary Gland: ETV6, NTRK3
Mammographic Breast Density: ZNF365
Mandibular Diseases: MMP2, ZMPSTE24
Mandibular Neoplasms: BRAF, CTNNB1, ATF1, EWSR1, NOTCH1
Mandibular Retroposition: PRRX1
Mandibular Retrusion: PRRX1
Mandibular condyle aplasia: EDN1, GNAI3, PLCB4
Mandibular deviation: VEGFA
